# Dp(q), Thymus

Organism: Homo sapiens
Source: singleCellBase
Tissue: Thymus

Markers, PMID 32079746 (20):
CD8B, RP11-620J15.3, SH3TC1, ELOVL4, ARPP21, CD8A, SIT1, H1-10, AQP3, NFATC3, SMPD3, CD38, RAG2, RAG1, AEBP1, PTCRA, LYST, LTB, CD1B, CD52

Papers: A cell atlas of Human thymic development defines T cell repertoire formation
